# Carbon-carbon lyases (CCLYA)

Organism: Drosophila melanogaster
Source: FlyBase gene groups

Carboxy-lyases (CARBLYA) (23):
- Ppcdc (Phosphopantothenoylcysteine decarboxylase)
- Urod (Uroporphyrinogen decarboxylase)
- Pepck2 (Phosphoenolpyruvate carboxykinase 2)
- r-l (rudimentary-like)
- Uxs (UDP-xylose synthase)
- Gad1 (Glutamic acid decarboxylase 1)
- GC (gamma-glutamyl carboxylase)
- amd (alpha methyl dopa-resistant)
- Ddc (Dopa decarboxylase)
- CG5618 (uncharacterized protein)
- Tdc2 (Tyrosine decarboxylase 2)
- Odc1 (Ornithine decarboxylase 1)
- CG5793 (uncharacterized protein)
- Odc2 (Ornithine decarboxylase 2)
- Hdc (Histidine decarboxylase)
- Paics (PAICS bifunctional enzyme)
- b (black)
- Mvd (Mevalonate diphosphate decarboxylase)
- Coq4 (Coenzyme Q4)
- Pepck1 (Phosphoenolpyruvate carboxykinase 1)
- Pisd (Phosphatidylserine decarboxylase)
- Tdc1 (Tyrosine decarboxylase 1)
- SamDC (S-adenosylmethionine decarboxylase)

Aldehyde-lyases (ALDLYA) (6):
Dera, Shmt, Ald1, CG10184, Sply, Hacl

Unclassified carbon-carbon lyases (CCLYA-U) (4):
- CG1486 (uncharacterized protein)
- Cyp4g1 (Cytochrome P450 4g1)
- Hmgcl (3-Hydroxymethyl-3-methylglutaryl-CoA lyase)
- Mocs1 (Molybdenum cofactor synthesis 1)

Dna photolyases (DPHLYA) (2):
- phr (photorepair)
- phr6-4 ((6-4)-photolyase)

Identifier: FBgg0000830
Parent terms: subgroup of Lyases (LYA)
Child terms with annotated genes: Carboxy-lyases (CARBLYA) (23); Aldehyde-lyases (ALDLYA) (6); Unclassified carbon-carbon lyases (CCLYA-U) (4); Dna photolyases (DPHLYA) (2)
